LHX9 (LIM homeobox 9)
Homo sapiens, ChEA3 tissue library, prostate

Content: genes co-expressed with the factor in samples of this tissue

Co-expressed genes (300):
MTND5P25, MED28P3, AC125238.3, TNN, SNX25P1, RP11-401N16.2, NDUFAF4P3, RP4-612B18.3, RP11-348H3.2, AC097359.2, COL6A6, HMGB1P31, OR2M1P, RP11-195C7.3, RP11-111H13.1, AXDND1, AC013267.1, RP11-724O16.1, RPS7P1, RP11-29H23.6, RPL23AP24, RPS7P10, AL450992.6, SLC9C2, AC004453.8,
RP11-290P14.2, VAX2, GABRB2, RP11-420C9.1, DISP1, OR7E91P, ECEL1, XXCOS-LUCA11.5, HSD17B7P1, FAM177B, FAHD2CP, CIMIP2C, ANKRD53, ABCG5, ASPRV1, CTD-2325A15.3, VWA5B2, FAM86MP, RPS3A, ADGRF3, DMRTC2, RP11-434H6.2, UQCRBP3, ZPBP2, CATSPERE,
AC009948.7, C2orf15, RP11-231E6.3, RP11-543B16.1, HNRNPKP5, RPSAP16, TRIM67, CD207, HMGB1P3, GPR45, RP11-488L18.3, ESPNL, RP11-40B20.1, RP11-1E1.2, KCNK2, RP11-1365D11.1, ATP5MC1P3, RP11-731D1.3, TUBA4B, RP11-379F4.1, CLEC4F, AC016753.1, GABRB1, GJC2, UCN,
MTND4LP9, OR2L13, RPS27, DNAJC19P5, RP11-1134I14.2, MTND5P27, KCNIP3, RP11-115L11.1, RPS3AP6, RP11-432M8.18, GPR55, RBMXP4, MRPS18AP1, PON1, FCF1P2, NRADDP, PABPC1P8, CDK4P1, EFHB, RP3-469D22.1, AC090958.1, ZNF670, TAS2R1, MTND5P8, PSMC1P5,
PRAMEF7, TRPC3, NR1I2, ZMYND10, HOXD1, RP11-299J3.6, RP11-694I15.7, RETNLB, RRM2P2, GAPDHP25, SPATA31H1, ACVR1C, GOLT1A, RPL31P15, SALL4P1, ZNF847P, RP11-149P14.1, RP11-588F10.1, RP11-84O12.2, RCC2P8, RP11-12L8.2, CRYGD, ZSWIM5P3, OSGEPL1, RP11-442P12.2,
PTH1R, CSN1S1, RP4-725K1.1, RP11-85D18.1, GGT8P, RPSAP70, RP11-811I15.1, HNRNPA1P59, NONOP2, AC098831.4, CHRNB3, RP11-101B14.1, CAPSL, HMGB1P30, PIN1P1, TFF2, BGLAP, C4orf51, FTOP1, XAGE5, BNIP3P41, RP11-29O13.1, CDK15, RP4-798A17.5, PRAMEF34P,
SNRPGP9, RTP1, CHRNA9, CRYBA2, NUP133, AC108925.1, RBP2, RUFY4, SNTG2, VSTM1, CCR3, SLC10A4, AC018892.9, OXER1, RPS12P5, FAM197Y7, GCKR, ZNF501, VPS26BP1, RP11-478C1.8, RPSAP18, ABCB10, DCC, KLHDC8A, TATDN3,
PJVK, C1orf105, EIF3EP2, RPSAP19, TDRD9, PRAMEF8, MARCHF11, AC008074.5, FABP5P3, ZC3H11B, CPN1, CXCR2P1, RP11-382D8.3, WNT6, CIB4, DMGDH, UBE2F-SCLY, NOL8P1, RFX8, RP11-641C17.4, UROC1, MPRIPP1, ERICH2, AC010091.1, TACR1,
RPL37A, TLX2, RAB43P1, RBM44, RP11-466G12.3, SSX2B, RP1-223H12.5, SGCZ, HAPLN2, FANCL, UBE2E3, PRSS44P, KRT18P34, TMEM81, KRT8P15, RP11-407N17.3, RP11-562I5.1, TMEM198, MATN3, SLC6A1, AP000705.8, TADA1, KIFAP3, TRIM64B, COL6A4P2,
SAXO5, GPR35, POMC, CROCC2, AC013264.1, PPY2P, LYG1, A1CF, KRT8P44, CDH9, SNORC, WFDC8, RP11-402P6.15, CYB561D2, TSNAX-DISC1, AC005517.3, SGO1P1, DOK1, HOXD4, ARL5C, AL513523.1, AL513523.2, CACNG2, AC090602.2, CACNA1E,
RAB6D, DNASE1L3, PABPC4L, CHST13, PFN4, UBE2FP1, TAF7L, FAM78B, VIL1, NDUFB4P6, LZTFL1, EEF1A1P25, SLC25A20, RALGPS2, RP11-177C12.1, ICOS, UBE2CP3, FMO3, GNPAT, C5, HYAL1, GRB14, AC093162.5, POU5F1P6, OR7E46P,
KLHDC9, GRM8, CFAP65, SSX3, TMEM169, DRC7, IGSF10, AC109829.2, ARL6, RPS15P5, HABP2, JTB, AC021106.1, SMIM43, AL137860.1, SSX2, TUBA5P, XCL1, RP11-456P18.2, RP11-673E1.3, PRSS42P, CAMK2N2, RP11-573D15.1, SPINK1, ZBTB12BP
